Organism: Homo sapiens
Source: ChEA3 tissue library, liver
Content: genes co-expressed with the factor in samples of this tissue

Co-expressed genes (300):
HOXB4 HOXA7 HOXB6 CBR3 HOXB3 DDN TMEM52B TMEM231 CHRNA5 BRD3OS CSNK1A1 AC093724.2 RAET1G PPP1R2 HOXA6 BLID MRPS31P4 BMS1 LINC03124 CDYL2 CATSPERZ CSNK1G1 GPN1 HOXB8 C1QTNF9B
ZFP90 BDNF KIAA1549L SVIL2P GOLM2 STX6 RP11-266K4.1 CTTNBP2NL PAX9 AC098826.5 BEND3P3 RPL23AP53 ADAM21 MED27 RCN1 RP11-322E11.6 FOXD3 NOL12 RAB40AL REP15 ATG101 RP11-104G3.2 RP11-55J15.2 AC025335.1 RPSAP41
RP11-27I1.4 SUGT1P1 TSTD3P BEND3P1 SNAPC1 PARG CENPN MICB MYADML2 ULBP2 AC092835.2 DNAAF4 RP11-96L14.7 PRIM2 CNIH3 FADD FHOD3 RP11-727A23.1 LRRC74BNL HOXB2 DEFB109D PTCHD3P1 CYP27B1 RNF2 CHRM1
HOXA1 SHQ1 KRT4 RP11-145E5.5 FAM184B H3-7 RP11-723O4.3 SCAMP1 TRIOBP LARP6 RPL13AP25 SMURF2P1 OVCA2 LINC00674 ZNF512 BMS1P3 AC243587.1 HMGN2P5 ZC3H10 CD99P1 RP11-402G3.3 LIAT1 RAET1L MIPEPP3 WASHC2EP
DEFB109A RP11-141C7.5 RP11-307N16.6 H3P4 RP11-467J12.4 SPTLC1P1 RP11-214K3.25 CCNQ CASP8AP2 SENP8 RAB3A LMAN1L DFFBP1 ANKRD7 AC023908.1 FKBP4 WASHC2FP AC010642.2 RP11-77K12.5 HSD3BP5 IDI2 ATE1OSP ASB15 RAB40A RP11-475I24.9
PFN1P6 BMS1P4 FRMD5 FBXW10B ULK4P1 STRIP1 RIOX1 RP11-83J16.3 MYLK4 RP11-330M2.4 RPS21P4 ZNF705A FBXL13 OR2C3 UBE2Q2P2 RP11-10K17.3 TEX12 ULK4P2 RP11-248C1.3 MATN1 FAM91A3P DUXAP8 SNTG2 CTD-2313N18.7 ZNRF2P2
RP3-454G6.2 ST3GAL1P1 CDCP1 AC016582.2 BICD1 HNRNPCP2 PCBP2 AC010091.1 AC005779.2 RPS4XP16 AC092798.2 RP11-123K3.4 PCBP2P1 ENPP7P4 ANKRD20A17P RP11-848P1.9 ZBTB45P1 GLUD1P3 FAM25A RP11-553K23.2 RP11-343C2.9 RPL13AP6 ZNF705EP GCSHP3 GPR79P
RP4-614O4.11 BMS1P22 AL365273.1 TCTN2 CTD-2547E10.6 FAM86EP RP11-206L10.8 RP11-100G15.12 CCL27 HSFY2 OR7E12P AC011043.2 AC011841.1 ADRB3 PFN1P3 RP11-343C2.7 HMGB3P20 RPL23AP51 SUGT1P3 AC007228.8 HCG22 NANOS1 SPINK7 SYNJ2BP-COX16 TRIM26BP
XX-FW81066F1.2 BMS1P7 CCPG1 RP11-84A14.6 RP11-403I13.4 RP11-508N22.9 SCGB1A1 RP11-407P15.1 RP11-885B4.2 RPL13P6 BMS1P21 RP11-464D20.2 AC108938.5 DCP1A ITPRIPL2 RP5-937E21.8 RP11-212P7.1 SLC30A5 CFAP99 TSSK1B RP11-15B24.3 YTHDF3 AC007389.1 SYNM CLDN34
SPDYE12 BRI3BP RP11-260N14.1 RP11-264F23.1 RP11-58C22.1 RP11-403I13.9 GET1P1 FADS2B CCDC179 RP11-157L3.6 PSPC1P1 BP-2171C21.2 RP11-369J21.13 RBBP4P1 RP11-382B18.5 CLCA4 ST13P5 UBE2L2 RP11-23J9.6 SEC22B SPDYE18 CTD-2285G11.1 RP11-25H11.1 AC018735.1 AC018804.6
PPP1R2P2 RP11-741G21.1 RP13-210D15.4 MUC22 RP11-342A23.1 AP002884.2 RP11-274B21.13 ADIPOQ GLUD1P6 MRPL35P3 AC213203.1 HAPSTR1 HMGN2P28 IMPA1P1 VPS11 FBP2 NUS1P2 RP11-697N18.3 PARGP1 RP11-1277A3.2 SIGLEC22P RP11-346J10.2 SUGT1P2 RPL23AP34 PRRT3
CH17-478G19.2 AC000095.12 HNRNPA1P7 CSNK2A3 RP11-6B6.3 API5P2 ZNF969P PGBD4P3 MBLAC1 ESRRAP2 PSMB3P2 FAM25BP CTD-2207L17.1 MED28P7 RP3-465N24.5 AC010547.9 GNRHR MYH2 OR6M3P FAM91A1 CALML3 RP11-1221G12.2 AC130709.1 GS1-259H13.13 C3orf80

Transcription factor: HOXB7 (homeobox B7)
